compound organ
Danio rerio, Alliance of Genome Resources curated wild-type expression

Anatomical structure that has as its parts two or more multi-tissue structures of at least two different types and which through specific morphogenetic processes forms a single distinct structural unit demarcated by bona fide boundaries from other distinct anatomical structures of different types.

Identifier: ZFA:0000496
Synonyms: organ
Parent terms: is a anatomical structure; part of whole organism
Child terms with annotated genes: hypophysis (248); pancreas (426); gall bladder (52); gill (2026); spleen (684); head kidney (149); thymus (88); posterior kidney (11); parapineal organ (12); cavitated compound organ (8486); solid compound organ (2299); skeletal element (425)
Aspect: zebrafish anatomy
Further genes annotated only to more specific terms: 8910

Genes expressed here (6):
- cdipt (CDP-diacylglycerol--inositol 3-phosphatidyltransferase (phosphatidylinositol synthase)): (Adult, RT-PCR) PMID:21722635
- il10 (interleukin 10): (Adult, RT-PCR) PMID:28600194
- il1b (interleukin 1, beta): (Adult, RT-PCR) PMID:28600194
- il6 (interleukin 6 (interferon, beta 2)): (Adult, RT-PCR) PMID:28600194
- mpeg1.1 (macrophage expressed 1, tandem duplicate 1): (Adult, RT-PCR) PMID:28600194
- tnfa (tumor necrosis factor a (TNF superfamily, member 2)): (Adult, RT-PCR) PMID:28600194
